# TG(14:1(9Z)/18:3(6Z,9Z,12Z)/20:2n6)

Organism: Homo sapiens
Source: Harmonizome dataset HMDB Metabolites of Enzymes
Set type: metabolite
Association: protein-metabolite associations by manual literature curation
Measurement: association by literature curation

Genes (34):
APOA1, APOA4, APOA5, APOB, APOC3, APOE, CD36, CEL, CES1, CETP, CPT1A, CPT1B, CPT2, DGAT1, DGAT2, LIPA, LIPC, LIPE, LIPF, LIPG, LPL, MGLL, MOGAT1, MOGAT2, MOGAT3,
MTTP, P4HB, PLB1, PNLIP, PNLIPRP1, PNLIPRP2, PNPLA3, PNPLA4, SLC27A1

Link: http://www.hmdb.ca/metabolites/HMDB48102
